Saccharolobus islandicus L.S.2.15: curated Gene Ontology annotations
Source: UniProt-GOA
Evidence codes: ISS sequence or structural similarity

proteasome core complex, alpha-subunit complex (cellular component, GO:0019773)
- psmA (Proteasome subunit alpha): part of, ISS

glycerol metabolic process (biological process, GO:0006071)
- glpK (Glycerol kinase): involved in, ISS

glycerol kinase activity (molecular function, GO:0004370)
- glpK: enables, ISS

homocitrate synthase activity (molecular function, GO:0004410)
- LS215_1332 (Homocitrate synthase): enables, ISS

ribonucleoside triphosphate phosphatase activity (molecular function, GO:0017111)
- LS215_0048 (Probable inosine/xanthosine triphosphatase): enables, ISS
